arthrogryposis multiplex congenita-4
Danio rerio, Alliance of Genome Resources disease annotations

An arthrogryposis multiplex congenita that has material basis in homozygous mutation in the SCYL2 gene on chromosome 12q23.

Identifier: DOID:0080980
Synonyms: AMC4; AMCNACC; neurogenic arthrogryposis multiplex congenita 4 with agenesis of the corpus callosum; neurogenic arthrogryposis multiplex congenita with agenesis of the corpus callosum; SCYL2-RELATED DISORDER; Zain syndrome
Parent terms: is a arthrogryposis multiplex congenita
Evidence codes: IEA electronic annotation

Associated genes (1):
- scyl2 (SCY1 like pseudokinase 2): implicated via orthology, IEA based on SCYL2 (Hsa)
